GO term: stress fiber assembly
Species: Gallus gallus
Database: Gene Ontology annotations
Description: The aggregation, arrangement and bonding together of a set of components to form a stress fiber. A stress fiber is a contractile actin filament bundle that consists of short actin filaments with alternating polarity.
Identifier: GO:0043149
Parent terms: is a contractile actin filament bundle assembly; is a actomyosin structure organization
Aspect: biological process
Evidence codes: IBA biological aspect of ancestor; IEA electronic annotation; ISS sequence or structural similarity

Genes annotated directly (4):
- ITGB5 (integrin subunit beta 5): involved in, IBA; IEA
- PHACTR1 (phosphatase and actin regulator 1): involved in, IBA; IEA; ISS
- TNFAIP1 (TNF alpha induced protein 1): involved in, ISS
- RHOA (ras homolog family member A): involved in, IBA

Genes annotated directly: involved in, IEA (6):
LOC107051449, LUZP1, CUL3, FHDC1, MYL9, SRC
